NEURODEVELOPMENTAL DISORDER WITH POOR GROWTH, LARGE EARS, AND DYSMORPHIC FACIES
Rattus norvegicus, Rat Genome Database disease ontology annotations

This disease is an autosomal recessive disorder characterized by poor growth, large ears, and dysmorphic facies as well as hypotonia and global developmental delay with impaired intellectual development.

Identifier: DOID:9005566
Synonyms: NEDGEF; ZNF668-RELATED CONDITION
Parent terms: is a Facies; is a Neurodevelopmental Disorders; is a Growth Disorders
Evidence codes: ISO sequence orthology

Genes annotated directly (1):
- Zfp668 (zinc finger protein 668): ISO from OMIM; ISO from ClinVar PMID:25741868
